Bisphenol A
Homo sapiens, miEAA, SM2miR mature

microRNAs (21):
hsa-miR-16-5p, hsa-miR-29a-3p, hsa-miR-155-5p, hsa-miR-376c-3p, hsa-miR-20a-5p, hsa-let-7g-5p, hsa-miR-638, hsa-let-7i-5p, hsa-let-7c-5p, hsa-miR-106a-5p, hsa-let-7f-5p, hsa-miR-146a-5p, hsa-miR-335-5p, hsa-miR-15b-5p, hsa-miR-106b-5p, hsa-miR-26b-5p, hsa-miR-1915-3p, hsa-miR-19b-3p, hsa-miR-663a, hsa-miR-21-5p, hsa-miR-27b-3p
